Lymphatic Malformation 11
Rattus norvegicus, Rat Genome Database disease ontology annotations

Characterized by lower extremity edema, with onset in the second or third decade of life. Caused by heterozygous mutation in the TIE1 gene on chromosome 1p34. (OMIM)

Identifier: DOID:9004103
Synonyms: LMPHM11; TIE1-RELATED CONDITION
Parent terms: is a hereditary lymphedema
Evidence codes: ISO sequence orthology

Genes annotated directly (1):
- Tie1 (tyrosine kinase with immunoglobulin-like and EGF-like domains 1): ISO from OMIM; ISO from ClinVar PMID:25741868
